absent enterocytes
Mus musculus, Mouse Genome Informatics, Mammalian Phenotype annotations of single-gene genotypes

absence of the epithelial cells that have an apical plasma membrane folded into microvilli to provide ample surface for the absorption of nutrients from the intestinal lumen

Identifier: MP:0000487
Synonyms: absence of enterocytes; loss of enterocyte
Parent terms: is a decreased enterocyte cell number

Genes whose perturbation gives this phenotype (1):
- Trp73 (transformation related protein 73): Trp73<tm1Fmc>/Trp73<tm1Fmc> PMID:10716451
